FBLN2
Homo sapiens, Harmonizome dataset Pathway Commons Protein-Protein Interactions

fibulin 2. This gene encodes an extracellular matrix protein, which belongs to the fibulin family. This protein binds various extracellular ligands and calcium. It may play a role during organ development, in particular, during the differentiation of heart, skeletal and neuronal structures. Alternatively spliced transcript variants encoding different isoforms have been identified. [provided by RefSeq, Jul 2008] (NCBI Entrez Gene Database, 2199)

Link: http://www.ncbi.nlm.nih.gov/gene/2199
Set type: interacting protein
Association: protein-protein associations from low-throughput or high-throughput protein-protein interaction data
Measurement: association by data aggregation

Genes (23):
- ACAN (aggrecan)
- ATN1 (atrophin 1)
- BCAN (brevican)
- COL18A1 (collagen type XVIII alpha 1 chain)
- COL4A1 (collagen type IV alpha 1 chain)
- COL4A2 (collagen type IV alpha 2 chain)
- COL4A3 (collagen type IV alpha 3 chain)
- COL4A4 (collagen type IV alpha 4 chain)
- COL4A5 (collagen type IV alpha 5 chain)
- COL4A6 (collagen type IV alpha 6 chain)
- ELN (elastin)
- FBN1 (fibrillin 1)
- FN1 (fibronectin 1)
- HSPG2 (heparan sulfate proteoglycan 2)
- ITGB3 (integrin subunit beta 3)
- LAMA1 (laminin subunit alpha 1)
- LAMA5 (laminin subunit alpha 5)
- LAMC2 (laminin subunit gamma 2)
- NID1 (nidogen 1)
- PRELP (proline and arginine rich end leucine rich repeat protein)
- VCAN (versican)
- ZNF408 (zinc finger protein 408)
- ZYX (zyxin)
